Organism: Mus musculus (genes given as human orthologs)
Source: Harmonizome dataset MPO Gene-Phenotype Associations
Set type: phenotype
Association: gene-phenotype associations from phenotyping studies of knockout mice
Measurement: association by various assays depending on phenotype

Genes (110):
ABHD5, ACOT13, ADIPOQ, ADIPOR1, ADIPOR2, AGPAT2, AGRP, AKT1, AKT2, APOC1, BCO2, BSCL2, CAV1, CBL, CD36, CDKAL1, CEBPA, CES1, CHKA, CRBN, CXCL14, DBI, DGAT1, EGR1, EPM2A,
ERCC1, FABP1, FADS2, FFAR1, FFAR4, FGF21, FGL1, FOXA2, FOXO1, G0S2, GATM, GNA11, GPAM, GPR12, GPRC6A, GUCY2C, GYS2, HIF1AN, HRH1, HSD3B7, IL10, INS, ITPRID2, JUND, KMT2B,
LDLR, LEP, LEPR, LIPA, LIPE, LIPI, LPIN1, LRP6, MAPK8IP1, MC4R, MECP2, MGLL, MIR122, MTTP, NCOA3, NCOA5, NEGR1, NR0B2, NR1D1, NR1H4, NR2C2, NR3C1, OPA3, OSMR, PANK1,
PCK1, PEX11A, PLIN2, PLIN5, PNPLA2, PPARD, PPARG, PPARGC1A, PPARGC1B, PRKAB1, PRKAR2B, PRKCD, PRLH, PROX1, RETN, RGN, SCD, SCP2, SERPINA12, SERPINE1, SERTAD2, SESN2, SIK3, SIRT3, SIRT7,
SLC13A5, SLC25A13, SLC27A5, SLC5A10, SOCS2, SRA1, SREBF1, STARD10, STEAP4, TLR4

Set: abnormal liver triglyceride level
aberrant concentration of naturally occurring esters of three fatty acids and glycerol in the liver; triglycerides are widespread in adipose tissue, commonly circulate in the blood in the form of lipoproteins, and are involved in the process of bidirectional transference of adipose fat and blood glucose with the liverower than normal concentration of triacylglycerols in the liver (Mammalian Phenotype Ontology, MP_0012778)
Link: http://www.informatics.jax.org/searches/Phat.cgi?id=MP:0012778
